# combined oxidative phosphorylation deficiency 38

Organism: Rattus norvegicus
Source: Alliance of Genome Resources disease annotations
Evidence codes: IEA electronic annotation

A combined oxidative phosphorylation deficiency that has material basis in homozygous or compound heterozygous mutation in the MRPS14 gene on chromosome 1q25.1.

Associated genes (1):
- Mrps14 (mitochondrial ribosomal protein S14): implicated via orthology, IEA based on MRPS14 (Hsa)

Identifier: DOID:0111466
Synonyms: COXPD38; MRPS14-related condition
Parent terms: is a autosomal recessive disease; is a combined oxidative phosphorylation deficiency
